M15.103
Homo sapiens, BloodGen3 blood transcription modules

Module aggregate: A24
Method: co-expression across 16 blood transcriptome conditions

Genes (17):
- APEX2 (apurinic/apyrimidinic endodeoxyribonuclease 2)
- APH1A (aph-1A gamma-secretase subunit)
- EMP3 (epithelial membrane protein 3 (MAM blood group))
- GTF3C5 (general transcription factor IIIC subunit 5)
- KEAP1 (kelch like ECH associated protein 1)
- MAGOH (mago homolog, exon junction complex subunit)
- MRPL49 (mitochondrial ribosomal protein L49)
- MRPL55 (mitochondrial ribosomal protein L55)
- NHERF1 (NHERF family PDZ scaffold protein 1)
- OGDH (oxoglutarate dehydrogenase)
- PCK2 (phosphoenolpyruvate carboxykinase 2, mitochondrial)
- PFN1 (profilin 1)
- PPP1CA (protein phosphatase 1 catalytic subunit alpha)
- SHC1 (SHC adaptor protein 1)
- SURF4 (surfeit 4)
- TTLL12 (tubulin tyrosine ligase like 12)
- VPS72 (vacuolar protein sorting 72 homolog)
